floor plate formation
Gallus gallus, Gene Ontology annotations

The formation of a ventral region of glial cells in the neural tube that provides inductive signals for the specification of neuronal cell types. The floor plate is evident at the ventral midline by the neural fold stage.

Identifier: GO:0021508
Parent terms: is a anatomical structure formation involved in morphogenesis; part of ventral midline development; part of floor plate morphogenesis
Aspect: biological process
Evidence codes: IMP mutant phenotype

Genes annotated directly (1):
- SHH (sonic hedgehog): involved in, IMP PMID:15746914
